# PMC5831574 F8

Organism: Homo sapiens
Source: Enrichr library PFOCR Pathways 2023
Set type: genes read from a pathway figure of a published paper
Resource: https://pfocr.wikipathways.org/

Genes (17):
BAG4 BMPR2 ELMO1 EPB41L4A IGF1 LRRC4 MAPK1 NFATC2 NLGN4X NTRK2 P2RY1 ROCK1 SESN3 TGFBR1 THBS2 TNF XCR1

Study: PMC5831574
